Organism: Arabidopsis thaliana
Source: Gene Ontology annotations
Aspect: biological process
Evidence codes: IEA electronic annotation

Genes annotated directly (1):
- AT1G42470 (Patched family protein): involved in, IEA

Further genes annotated to more specific terms (1):
AT5G16210

GO term: cholesterol transport
The directed movement of cholesterol, cholest-5-en-3-beta-ol, into, out of or within a cell, or between cells, by means of some agent such as a transporter or pore.
Identifier: GO:0030301
Parent terms: is a sterol transport
Child terms with annotated genes: intracellular cholesterol transport (1)
